Set: Dyspareunia
Species: Homo sapiens
Database: Enrichr library DisGeNET
Set type: genes associated with a disease
Resource: https://www.disgenet.org

Genes (13):
AIP, CAV1, CCN2, CCR6, CDH23, CLEC7A, HLA-DRB1, IL17F, IL17RA, IL17RC, IRF5, MEN1, TRAF3IP2
